Organism: Rattus norvegicus
Source: miEAA, miRBase Seed family mature

microRNAs (1):
rno-miR-296-5p

microRNA set: GGGCCCC
